PBMC-L2-Innate Lymphoid Cell
Homo sapiens, Enrichr library Azimuth 2023

Set type: marker genes of a cell type
Resource: https://azimuth.hubmapconsortium.org/

Genes (9):
- HPGDS (hematopoietic prostaglandin D synthase)
- IL1R1 (interleukin 1 receptor type 1)
- KLRB1 (killer cell lectin like receptor B1)
- LINC01229 (long independently transcribed non-coding RNA 1229)
- SOX4 (SRY-box transcription factor 4)
- TNFRSF18 (TNF receptor superfamily member 18)
- TNFRSF4 (TNF receptor superfamily member 4)
- TRDC (T cell receptor delta constant)
- TTLL10 (tubulin tyrosine ligase like 10)
